Disease: Nasu-Hakola disease
Species: Homo sapiens
Database: Alliance of Genome Resources disease annotations
Description: A syndrome that is characterized by progressive presenile dementia and recurrent bone fractures due to polycystic osseous lesions of the lower and upper extremities that has material basis in homozygous mutation in the TYRO protein tyrosine kinase binding protein (TYROBP) gene on chromosome 19q13 or homozygous mutation in the triggering receptor expressed on myeloid cells 2 (TREM2) gene on chromosome 6p21.
Identifier: DOID:0090112
Synonyms: brain-bone-fat disease; NHD; PLO-SL; PLOSL; PLOSL1; polycystic lipomembranous osteodysplasia with sclerosing leukoencephalopathy
Parent terms: is a syndrome; is a subacute sclerosing panencephalitis; is a Polycystic Lipomembranous Osteodysplasia with Sclerosing Leukoencephaly
Evidence codes: IAGP association of genotype and phenotype; IEA electronic annotation

Associated genes (1):
- TYROBP (transmembrane immune signaling adaptor TYROBP): implicated, IAGP | implicated via orthology, IEA based on Tyrobp (Mmu)
